GO term: CENP-A recruiting complex
Species: Sus scrofa
Database: Gene Ontology annotations
Description: A protein complex that includes Mis16(Yippee family) and/or Mis18 (WD repeat) subunits that is involved in the deposition of centromere specific (CENP-A containing) nucleosomes at the centromere.
Identifier: GO:0098654
Parent terms: is a nuclear protein-containing complex
Aspect: cellular component
Evidence codes: IEA electronic annotation

Genes annotated directly (3):
- OIP5 (Opa interacting protein 5): part of, IEA
- MIS18A (MIS18 kinetochore protein A): part of, IEA
- MIS18BP1 (MIS18 binding protein 1): part of, IEA
